Organism: Arabidopsis thaliana
Source: Gene Ontology annotations
Aspect: molecular function
Evidence codes: IPI physical interaction

Genes annotated directly (1):
- EMB3006 (embryo defective 3006): enables, IPI with MIS12 PMID:34850467

GO term: kinetochore binding
Binding to a kinetochore, a proteinaceous structure on a condensed chromosome, beside the centromere, to which the spindle fibers are attached.
Identifier: GO:0043515
Parent terms: is a binding
